MED13 (Homo sapiens): relations recorded in curated interaction databases

MED13 interacts with ACAD11 (BioGRID) [PMID 24981860]; ACAD8 (HPRD) [PMID 10235267]; AR (IntAct/BioGRID) [PMID 33640491]; ATF2 (BIND) [PMID 15546613]; BCL6 (BIND) [PMID 15531890, 15577913]; BRD4 (DIP/BioGRID) [PMID 20098423, 32416067]; CCNC (IntAct/DIP/BioGRID/HPRD) [PMID 15175163, 19047373, 20098423, 24981860, 26186194, 28514442 and 2 more]; CCNT1 (DIP) [PMID 20098423]; CCT2 (IntAct) [PMID 19047373]; CCT3 (IntAct) [PMID 19047373]; CCT4 (IntAct) [PMID 19047373]; CCT5 (IntAct) [PMID 19047373]; CCT6A (IntAct) [PMID 19047373]; CCT7 (IntAct) [PMID 19047373]; CCT8 (IntAct) [PMID 19047373]; CDK11B (HPRD) [PMID 15175163]; CDK19 (IntAct/BioGRID) [PMID 15175163, 19047373, 23602568, 23746844, 24981860, 26186194 and 3 more]; CDK8 (IntAct/DIP/BioGRID/HPRD) [PMID 10198638, 10882111, 11867769, 15175163, 19047373, 20098423 and 11 more]; CDK9 (DIP) [PMID 20098423]; CHUK (BIND) [PMID 15494311]; CTNNB1 (BIND) [PMID 15304487]; DISC1 (IntAct) [PMID 31413325]; E2F1 (BIND) [PMID 10766737, 11799066, 11799067]; E2F2 (BIND) [PMID 10766737]; E2F3 (BIND) [PMID 10766737].
MED13 interacts with E2F4 (BIND) [PMID 10766737, 11799066, 11799067, 15525513, 15782160]; EFTUD2 (BioGRID) [PMID 26344197]; ENO1 (IntAct/BioGRID) [PMID 23414517]; EP300 (BIND) [PMID 15315758, 15494311]; ESR1 (BIND/IntAct/BioGRID) [PMID 11867769, 15304487, 31527615]; ESR2 (IntAct/BioGRID) [PMID 21182203, 29509190]; ETS2 (BIND) [PMID 12637547]; FBXL19 (BioGRID) [PMID 33961781]; FBXW7 (BioGRID) [PMID 23322298, 25720964, 26091241, 31285543]; GCN1 (IntAct) [PMID 19047373]; H3-3A (BIND) [PMID 15616580]; H3-3B (BIND) [PMID 15616580]; H3-4 (BIND) [PMID 15494311]; H4C1 (BIND) [PMID 15616580]; H4C11 (BIND) [PMID 15616580]; H4C12 (BIND) [PMID 15616580]; H4C13 (BIND) [PMID 15616580]; H4C14 (BIND) [PMID 15616580]; H4C15 (BIND) [PMID 15616580]; H4C16 (BIND) [PMID 15616580]; H4C2 (BIND) [PMID 15616580]; H4C3 (BIND) [PMID 15616580]; H4C4 (BIND) [PMID 15616580]; H4C5 (BIND) [PMID 15616580]; H4C6 (BIND) [PMID 15616580].
MED13 interacts with H4C8 (BIND) [PMID 15616580]; H4C9 (BIND) [PMID 15616580]; HDAC3 (BIND) [PMID 15494311]; HIF1A (IntAct/BioGRID) [PMID 23746844]; IKBKB (BIND) [PMID 15494311]; IRF3 (BIND) [PMID 15315758, 15502848]; JUN (BIND) [PMID 15546613]; KAT2A (IntAct) [PMID 18418385]; LCOR (IntAct) [PMID 35914814]; MAU2 (BioGRID) [PMID 31010829]; MBD1 (BIND) [PMID 14633992]; MBD2 (BIND) [PMID 14633992]; MECP2 (BIND) [PMID 14633992]; MED1 (IntAct/DIP/BioGRID/HPRD) [PMID 10235267, 15175163, 15989967, 18418385, 20098423, 20133760 and 7 more]; MED10 (IntAct/BioGRID) [PMID 10882111, 14576168, 15175163, 15989967, 24981860, 26344197 and 3 more]; MED11 (IntAct/BioGRID/HPRD) [PMID 15175163, 24981860, 29568061, 35271311]; MED12 (IntAct/DIP/BioGRID/HPRD) [PMID 10235267, 15175163, 18418385, 19047373, 20098423, 20133760 and 6 more]; MED12L (BioGRID) [PMID 24981860, 29568061]; MED13L (IntAct/BioGRID) [PMID 15175163, 24981860, 29568061]; MED14 (IntAct/DIP/BioGRID/HPRD) [PMID 10235267, 15175163, 18418385, 19047373, 20098423, 22939629 and 4 more]; MED15 (IntAct/DIP/BioGRID/HPRD) [PMID 10235267, 14657022, 15175163, 20098423, 24981860, 29568061]; MED16 (IntAct/DIP/BioGRID/HPRD) [PMID 15175163, 18418385, 20098423, 22939629, 24981860, 26344197 and 1 more]; MED17 (IntAct/DIP/BioGRID/HPRD) [PMID 15175163, 18418385, 20098423, 24981860, 26344197, 29568061 and 1 more]; MED18 (IntAct/BioGRID/HPRD) [PMID 15175163, 15989967, 20133760, 24981860, 26344197, 28514442 and 2 more]; MED19 (IntAct/BioGRID/HPRD) [PMID 14576168, 15175163, 21729782, 23563140, 24981860, 26186194 and 5 more].
MED13 interacts with MED20 (IntAct/BioGRID/HPRD) [PMID 15175163, 24981860, 29568061, 33961781]; MED21 (IntAct/BioGRID/HPRD) [PMID 15175163, 22939629, 24981860, 28514442, 29568061, 33961781 and 1 more]; MED22 (IntAct/BioGRID/HPRD) [PMID 15175163, 24981860, 29568061, 33961781]; MED23 (IntAct/DIP/BioGRID/HPRD) [PMID 10235267, 12421765, 15175163, 18418385, 20098423, 24981860 and 3 more]; MED24 (IntAct/DIP/BioGRID/HPRD) [PMID 15175163, 18418385, 19047373, 20098423, 22939629, 24981860 and 3 more]; MED25 (DIP/BioGRID/HPRD) [PMID 10235267, 14657022, 15175163, 20098423, 29568061]; MED26 (IntAct/DIP/BioGRID/HPRD) [PMID 15175163, 20098423, 21729782, 23563140, 24981860]; MED27 (IntAct/BioGRID) [PMID 15175163, 24981860, 26344197, 29568061, 35271311]; MED28 (IntAct/BioGRID/HPRD) [PMID 15175163, 15989967, 20133760, 24981860, 29568061, 33961781 and 1 more]; MED29 (IntAct/BioGRID/HPRD) [PMID 15175163, 15989967, 22939629, 24981860, 29568061, 33961781 and 1 more]; MED30 (IntAct/BioGRID/HPRD) [PMID 15175163, 15989967, 24981860, 29568061]; MED31 (IntAct/BioGRID/HPRD) [PMID 15175163, 24981860, 29568061, 35271311]; MED4 (IntAct/BioGRID/HPRD) [PMID 12421765, 15175163, 22939629, 24981860, 25281560, 29568061 and 2 more]; MED6 (IntAct/BioGRID/HPRD) [PMID 10235267, 15175163, 24981860, 26344197, 29568061]; MED7 (IntAct/BioGRID/HPRD) [PMID 15175163, 23563140, 24981860, 26186194, 28514442, 29568061 and 1 more]; MED8 (IntAct/BioGRID/HPRD) [PMID 10235267, 15175163, 24981860, 26344197, 29568061]; MED9 (IntAct/BioGRID/HPRD) [PMID 14638676, 15175163, 24981860, 27684187, 29568061, 35271311]; MICU1 (HPRD) [PMID 10235267]; NCOA3 (BIND) [PMID 15788656]; NCOR1 (BIND) [PMID 15531890, 15788656]; NCOR2 (BIND) [PMID 15494311, 15531890]; NFKB1 (BIND) [PMID 15494311]; NIPBL (BioGRID) [PMID 31010829]; NR1I3 (IntAct/BioGRID) [PMID 26186194, 28514442, 33961781]; NUDCD1 (IntAct) [PMID 29021621].
MED13 interacts with POLR1D (BioGRID) [PMID 35271311]; POLR2A (BIND/BioGRID) [PMID 15494311, 24981860]; POLR2B (BioGRID) [PMID 24981860]; POLR2C (BioGRID) [PMID 24981860]; POLR2E (BioGRID) [PMID 24981860]; POLR2G (BioGRID) [PMID 24981860]; POLR2H (BioGRID) [PMID 24981860]; POLR2I (BioGRID) [PMID 24981860]; PRKDC (IntAct) [PMID 19047373]; PRPF8 (BioGRID) [PMID 26344197]; PTRH1 (BioGRID) [PMID 33961781]; QKI (BioGRID) [PMID 20133760]; RANBP2 (BioGRID) [PMID 26344197]; RBL2 (BIND) [PMID 10766737, 15525513, 15861133]; RELA (BIND) [PMID 15315758, 15494311]; RPAP2 (BioGRID) [PMID 24981860]; SRC (BIND) [PMID 15788656]; SREBF1 (BioGRID) [PMID 10235267, 11834832, 16799563]; STN1 (BioGRID) [PMID 20133760]; SUPT3H (BioGRID) [PMID 17967894]; TACC2 (HPRD) [PMID 15175163]; TADA2A (BioGRID) [PMID 20508642]; TAF1 (BIND) [PMID 15988478]; TCL1B (IntAct/BioGRID) [PMID 26186194, 28514442, 33961781]; TCP1 (IntAct) [PMID 19047373].
MED13 interacts with TNIP2 (BioGRID) [PMID 27609421]; TNRC6A (BioGRID) [PMID 28813667]; TOP3B (BioGRID) [PMID 35748872]; TP53BP1 (IntAct/BioGRID) [PMID 29656893]; TRIM25 (BioGRID) [PMID 29117863]; TRIP4 (BioGRID) [PMID 20133760]; TRRAP (IntAct/BioGRID) [PMID 18418385]; TSC22D2 (BioGRID) [PMID 27337956]; VDR (BioGRID) [PMID 10198638, 10235266]; VIRMA (BioGRID) [PMID 29507755]; ZC3H13 (BioGRID) [PMID 20133760].
MED13 is in a complex with ACAD8 (CORUM) [PMID 10235267]; CCNC (IntAct/CORUM) [PMID 10198638, 10882111, 11834832, 11867769, 14681455, 15175163 and 3 more]; CDK19 (IntAct/CORUM) [PMID 14681455, 15175163, 22117896, 23563140]; CDK8 (IntAct/CORUM) [PMID 10198638, 10882111, 11834832, 11867769, 14657022, 14681455 and 4 more]; EP300 (CORUM) [PMID 11867769]; ESR1 (CORUM) [PMID 11867769, 11931763]; ESR2 (CORUM) [PMID 11867769]; KAT2A (CORUM) [PMID 11931763]; MED1 (CORUM) [PMID 9637681, 10198638, 10235266, 10235267, 10882111, 11834832 and 5 more]; MED10 (CORUM) [PMID 10198638, 10882111, 11867769, 14576168, 15175163]; MED11 (CORUM) [PMID 14576168, 15175163]; MED12 (IntAct/CORUM) [PMID 9637681, 10198638, 10235266, 10235267, 10882111, 11834832 and 8 more]; MED13L (CORUM) [PMID 14576168, 15175163]; MED14 (CORUM) [PMID 9637681, 10198638, 10235266, 10235267, 10882111, 11834832 and 5 more]; MED15 (CORUM) [PMID 10235267, 11834832, 14576168, 14657022, 15175163]; MED16 (CORUM) [PMID 9637681, 10198638, 10235266, 10882111, 11867769, 11931763 and 3 more]; MED17 (CORUM) [PMID 9637681, 10198638, 10235266, 10235267, 10882111, 11834832 and 5 more]; MED18 (CORUM) [PMID 14576168, 15175163]; MED19 (CORUM) [PMID 14576168, 15175163]; MED20 (CORUM) [PMID 10882111, 11867769, 14576168, 15175163]; MED21 (CORUM) [PMID 10198638, 10882111, 11834832, 11867769, 14576168, 15175163]; MED22 (CORUM) [PMID 14576168, 15175163]; MED23 (CORUM) [PMID 9637681, 10235266, 10235267, 11834832, 11867769, 11931763 and 3 more]; MED24 (CORUM) [PMID 9637681, 10198638, 10235266, 10235267, 10882111, 11834832 and 4 more]; MED25 (CORUM) [PMID 10235267, 11834832, 14576168, 14657022, 15175163].
MED13 is in a complex with MED26 (CORUM) [PMID 9637681, 10235266, 10235267, 11834832, 14576168, 14657022 and 1 more]; MED27 (CORUM) [PMID 10198638, 10882111, 14576168, 15175163]; MED28 (CORUM) [PMID 15175163]; MED29 (CORUM) [PMID 14576168, 15175163]; MED30 (CORUM) [PMID 14576168, 15175163]; MED31 (CORUM) [PMID 10198638, 10882111, 14576168, 15175163]; MED4 (CORUM) [PMID 9637681, 10198638, 10235266, 10235267, 14576168, 15175163]; MED6 (CORUM) [PMID 9637681, 10198638, 10235266, 10235267, 10882111, 11834832 and 4 more]; MED7 (CORUM) [PMID 9637681, 10235266, 10235267, 10882111, 11834832, 11867769 and 3 more]; MED8 (CORUM) [PMID 10235267, 14576168, 15175163]; MED9 (CORUM) [PMID 15175163]; NCOA1 (CORUM) [PMID 11867769]; OPA1 (CORUM) [PMID 14576168]; RXRB (CORUM) [PMID 9637681, 10235266]; THRA (CORUM) [PMID 10198638]; THRAP3 (CORUM) [PMID 10198638, 10882111]; TRRAP (CORUM) [PMID 11931763]; VDR (CORUM) [PMID 9637681, 10235266].